Disease: Pediatric Crohn's disease
Species: Homo sapiens
Database: DisGeNET, all sources
UMLS: C2931133
Class: Disease or Syndrome

Score below 0.1, mostly text-mined (32):
NOD2, IL23R, TNF, CRP, CSF2, FCGR1A, CXCL9, DLG5, ATG16L1, IMPACT, CDC42, FCGR1BP, GH1, IGF1, IL5, CXCL8, KIR2DS1, KIR3DL2, MMP2, TNFRSF11B, REG1A, S100A9, SLC22A4, STAT3, STAT5B,
TGFB2, ACAD8, IBD5, USE1, UBE2Z, MIR146A, MIR15A
